Structure: ABprpppaaa
Species: Caenorhabditis elegans
Database: Alliance of Genome Resources curated wild-type expression
Description: embryonic cell
Identifier: WBbt:0006063
Parent terms: is a embryonic cell

Genes expressed here (3):
- egl-18 (Putative transcription factor egl-18): (Nematoda Life Stage, in situ reporter) PMID:11532911
- elt-6 (Transcription factor elt-6): (Nematoda Life Stage, in situ reporter) PMID:11532911
- ten-1 (EGF-like domain-containing protein;Teneurin-1;Tox-GHH domain-containing protein): (Nematoda Life Stage, in situ reporter) PMID:15936327
